GO term: cis-Golgi network membrane
Species: Canis lupus familiaris
Database: Gene Ontology annotations
Description: The lipid bilayer surrounding any of the compartments that make up the cis-Golgi network.
Identifier: GO:0033106
Synonyms: cis Golgi network membrane
Parent terms: is a bounding membrane of organelle; part of cis-Golgi network
Aspect: cellular component
Evidence codes: IBA biological aspect of ancestor; IEA electronic annotation

Genes annotated directly (3):
- TRAPPC3L (trafficking protein particle complex subunit 3L): is active in, IBA
- PLEKHA8 (pleckstrin homology domain containing A8): is active in, IEA
- TRAPPC3 (trafficking protein particle complex subunit 3): is active in, IBA

Genes annotated directly: located in, IEA (5):
PMEL, RAB18, RAB30, RNF183, TMEM165
